Organism: Caenorhabditis elegans
Source: WormEnrichr library GO Biological Process AutoRIF
Set type: genes linked to the term through PubMed papers that mention both

Genes (16):
unc-98, unc-22, mel-26, unc-96, pat-10, aip-1, unc-27, unc-87, unc-60, unc-78, unc-54, unc-15, csn-6, ttn-1, pxl-1, csn-5

Gene set: myofibril assembly (GO:0030239)
